GO term: RNA cap trimethylguanosine synthase activity
Species: Dictyostelium discoideum
Database: Gene Ontology annotations
Description: Catalysis of two successive methyl transfer reactions from AdoMet to the N-2 atom of guanosine, thereby converting 7-methylguanosine in an RNA cap to 2,2,7 trimethylguanosine.
Identifier: GO:0071164
Synonyms: cap hypermethylase activity; RNA trimethylguanosine synthase activity
Parent terms: is a RNA methyltransferase activity; is a S-adenosylmethionine-dependent methyltransferase activity
Aspect: molecular function
Evidence codes: IBA biological aspect of ancestor

Genes annotated directly (1):
- DDB_G0288547 (hypothetical protein): enables, IBA
